Relations of Homo sapiens PDE4DIP in curated interaction databases, through Pathway Commons

PDE4DIP interacts with A2ML1 (IntAct/BioGRID) [PMID 28514442, 33961781]; ACADVL (IntAct/BioGRID) [PMID 28514442, 33961781]; ADH1B (IntAct/BioGRID) [PMID 21988832]; AEN (IntAct/BioGRID) [PMID 25416956]; AIRIM (IntAct/BioGRID) [PMID 25416956, 32296183]; AKAP9 (IntAct/BioGRID) [PMID 28514442, 29162697, 33961781]; AKR1B10 (IntAct/BioGRID) [PMID 28514442, 33961781]; AKTIP (IntAct/BioGRID) [PMID 23414517]; ALDH1A3 (IntAct/BioGRID) [PMID 28514442, 33961781]; ANKRD1 (IntAct) [PMID 21569246]; ANKRD11 (IntAct/BioGRID) [PMID 24722188]; ANXA8 (IntAct/BioGRID) [PMID 28514442, 33961781]; ARF6 (IntAct/BioGRID) [PMID 28514442]; ARHGAP45 (IntAct) [PMID 32296183]; ARNT2 (IntAct/BioGRID) [PMID 24722188]; ATXN7L1 (BioGRID) [PMID 33961781]; BCAR1 (IntAct) [PMID 28007913]; BYSL (IntAct/BioGRID) [PMID 25416956, 32296183]; C1orf87 (IntAct/BioGRID) [PMID 28514442, 33961781]; C3 (IntAct/BioGRID) [PMID 28514442, 33961781]; CALM1 (BioGRID) [PMID 33961781]; CALM2 (BioGRID) [PMID 33961781]; CALM3 (BioGRID) [PMID 33961781]; CALML3 (IntAct/BioGRID) [PMID 28514442, 33961781]; CALML5 (IntAct/BioGRID) [PMID 28514442].
PDE4DIP interacts with CCDC146 (IntAct/BioGRID) [PMID 25416956, 32296183]; CCDC198 (IntAct/BioGRID) [PMID 25416956, 32296183]; CCDC6 (IntAct/BioGRID) [PMID 28514442, 33961781]; CCNF (BioGRID) [PMID 36114006]; CD207 (IntAct/BioGRID) [PMID 28514442, 33961781]; CDC5L (IntAct/BioGRID) [PMID 17043677, 31413325]; CDK5RAP2 (IntAct/BioGRID) [PMID 28514442, 29162697, 33961781, 35709258]; CDKN1A (IntAct/BioGRID) [PMID 21900206]; CEP170 (IntAct/BioGRID) [PMID 26186194, 28514442]; CEP63 (IntAct) [PMID 35709258]; CHAT (IntAct) [PMID 32814053]; CHCHD3 (IntAct/BioGRID) [PMID 25416956]; CLIP1 (BioGRID) [PMID 35271311]; CLIP4 (IntAct/BioGRID) [PMID 23414517]; CLXN (BioGRID) [PMID 33961781]; COMMD4 (IntAct) [PMID 21569246]; COQ3 (BioGRID) [PMID 33961781]; COX5A (IntAct) [PMID 21569246]; CRABP2 (IntAct/BioGRID) [PMID 28514442, 33961781]; CSNK1D (IntAct/BioGRID) [PMID 28514442, 33961781]; CSNK1E (IntAct/BioGRID) [PMID 28514442, 33961781]; CST6 (IntAct/BioGRID) [PMID 28514442]; CUL3 (BioGRID) [PMID 35563538]; CWF19L2 (IntAct/BioGRID) [PMID 32296183]; CYLD (BioGRID) [PMID 27591049].
PDE4DIP interacts with CYP2J2 (BioGRID) [PMID 33961781]; DISC1 (IntAct/BioGRID) [PMID 29961565, 31413325]; DNAJC10 (IntAct/BioGRID) [PMID 28514442]; DSCAM (IntAct) [PMID 35914814]; DSCR9 (IntAct) [PMID 35914814]; DST (IntAct) [PMID 26496610]; DVL2 (BioGRID) [PMID 34299191]; DYNLL1 (IntAct/BioGRID) [PMID 26496610, 29162697, 35271311]; DYNLL2 (BioGRID) [PMID 35271311]; EGR2 (BioGRID) [PMID 26871637]; ELAVL1 (BioGRID) [PMID 19322201]; ENO1 (IntAct) [PMID 21569246]; ENO3 (IntAct) [PMID 21569246]; ENTPD1 (BioGRID) [PMID 33961781]; EVPL (IntAct/BioGRID) [PMID 28514442, 33961781]; FAM161A (IntAct/BioGRID) [PMID 25416956]; FAM50B (IntAct/BioGRID) [PMID 32296183]; FAM74A4 (IntAct/BioGRID) [PMID 25416956]; FAM74A6 (IntAct) [PMID 25416956]; FAM9C (BioGRID) [PMID 33961781]; FCHSD2 (BioGRID) [PMID 25416956]; FES (IntAct/BioGRID) [PMID 21900206]; FGFR3 (IntAct) [PMID 32814053]; FHL1 (IntAct/BioGRID) [PMID 21900206]; GABPB1 (IntAct) [PMID 21569246].
PDE4DIP interacts with GABRA2 (IntAct) [PMID 21569246]; GADD45G (IntAct/BioGRID) [PMID 21900206]; GATM (IntAct/BioGRID) [PMID 28514442, 33961781]; GDPD3 (IntAct/BioGRID) [PMID 28514442, 33961781]; GFI1B (BioGRID) [PMID 16713569]; GM2A (IntAct/BioGRID) [PMID 28514442, 33961781]; GOLGA8DP (IntAct) [PMID 25416956]; GOLGA8EP (BioGRID) [PMID 25416956]; GOLGA8F (IntAct/BioGRID) [PMID 25416956]; GOLGA8G (IntAct) [PMID 25416956]; H2BC9 (IntAct/BioGRID) [PMID 30021884]; HAUS1 (IntAct/BioGRID) [PMID 25416956]; HMGCS2 (IntAct/BioGRID) [PMID 28514442, 33961781]; HNF4A (BIND) [PMID 14988562]; HOOK2 (IntAct) [PMID 34882091]; HOXB5 (IntAct/BioGRID) [PMID 32296183]; HOXC8 (IntAct/BioGRID) [PMID 32296183]; IGHG1 (IntAct) [PMID 28514442]; IGHG2 (IntAct) [PMID 28514442]; IGKC (IntAct) [PMID 28514442]; IMMT (IntAct/BioGRID) [PMID 21900206, 30021884]; ITSN2 (BioGRID) [PMID 22558309]; IVL (IntAct/BioGRID) [PMID 28514442, 33961781]; JUP (IntAct/BioGRID) [PMID 28514442, 33961781]; KDM1A (IntAct/BioGRID) [PMID 23455924].
PDE4DIP interacts with KIF14 (BioGRID) [PMID 31586073]; KLC3 (IntAct/BioGRID) [PMID 25416956]; KLC4 (BioGRID) [PMID 25416956]; KRAS (IntAct/BioGRID) [PMID 21900206]; KRT18 (IntAct/BioGRID) [PMID 21988832]; KRT31 (IntAct/BioGRID) [PMID 25416956]; LAMTOR3 (IntAct/BioGRID) [PMID 21900206]; LCN2 (IntAct/BioGRID) [PMID 28514442, 33961781]; LENG1 (IntAct/BioGRID) [PMID 25416956]; LGALS3BP (BioGRID) [PMID 29162697]; LGALS7 (IntAct/BioGRID) [PMID 28514442, 33961781]; LGALS7B (IntAct/BioGRID) [PMID 28514442, 33961781]; LIN37 (IntAct/BioGRID) [PMID 32296183]; LMO4 (IntAct/BioGRID) [PMID 25416956, 31515488]; MAPRE1 (IntAct/BioGRID) [PMID 25416956, 26186194, 26496610, 28514442, 29162697, 31515488 and 2 more]; MAPRE3 (IntAct/BioGRID) [PMID 28514442, 32296183, 33961781]; MIF4GD (IntAct/BioGRID) [PMID 25416956]; MLF1 (IntAct/BioGRID) [PMID 26186194, 28514442, 33961781]; MTUS2 (IntAct/BioGRID) [PMID 25416956]; MYBPC2 (IntAct/BioGRID) [PMID 23414517]; MYBPC3 (IntAct) [PMID 21569246]; MYOM1 (IntAct/BioGRID) [PMID 32296183]; NAA10 (IntAct/BioGRID) [PMID 25416956, 32296183]; NAA11 (BioGRID) [PMID 33961781]; NCCRP1 (IntAct/BioGRID) [PMID 28514442].
PDE4DIP interacts with NDRG1 (IntAct/BioGRID) [PMID 28514442, 33961781]; NEFL (BioGRID) [PMID 25416956]; NEK2 (IntAct/BioGRID) [PMID 21900206]; NIBAN2 (IntAct/BioGRID) [PMID 28514442, 33961781]; NPM1 (IntAct/BioGRID) [PMID 30021884]; OR10H1 (BioGRID) [PMID 33961781]; OSBPL9 (BioGRID) [PMID 29162697]; OSGEP (IntAct/BioGRID) [PMID 21900206]; PDE4D (BioGRID) [PMID 11134006]; PEA15 (BioGRID) [PMID 24710276]; PFDN1 (IntAct/BioGRID) [PMID 21900206]; PIAS4 (BioGRID) [PMID 21988832]; PKP1 (BioGRID) [PMID 33961781]; PKP3 (IntAct/BioGRID) [PMID 28514442, 33961781]; PLEC (BioGRID) [PMID 29162697]; PM20D1 (IntAct/BioGRID) [PMID 28514442, 33961781]; POF1B (IntAct/BioGRID) [PMID 28514442, 33961781]; PPL (IntAct/BioGRID) [PMID 28514442, 33961781]; PPP1R18 (IntAct/BioGRID) [PMID 25416956]; PPP2R5A (BioGRID) [PMID 28514442, 33961781]; PPP2R5B (BioGRID) [PMID 28514442, 33961781]; PRKACA (IntAct/BioGRID) [PMID 23455922, 29162697, 32707033, 35271311]; PRKACB (IntAct/BioGRID) [PMID 23455922, 28514442, 29162697, 32707033, 33961781, 36736316]; PRKACG (IntAct/BioGRID) [PMID 28514442, 33961781]; PRKAR1A (IntAct) [PMID 21569246].
PDE4DIP interacts with PRKAR2A (IntAct/BioGRID) [PMID 21569246, 29162697]; PRKAR2B (IntAct/BioGRID) [PMID 26186194, 26496610, 28514442, 29162697, 33961781]; PRKCA (BioGRID) [PMID 36736316]; PRKN (BioGRID) [PMID 35256949]; PRNP (IntAct/BioGRID) [PMID 18482256, 36543142]; PRPF31 (IntAct/BioGRID) [PMID 25416956, 25910212, 31515488]; PSMD10 (BioGRID) [PMID 28514442, 33961781]; PSME3 (BioGRID) [PMID 29162697]; PYGM (IntAct/BioGRID) [PMID 23414517]; RAB25 (IntAct/BioGRID) [PMID 28514442, 33961781]; RARA (BioGRID) [PMID 30021884]; RNF2 (BioGRID) [PMID 24457600]; RSPH1 (IntAct) [PMID 35914814]; RTP5 (IntAct/BioGRID) [PMID 25416956]; RYBP (IntAct) [PMID 34316702]; S100A16 (BioGRID) [PMID 33961781]; S100A7 (IntAct/BioGRID) [PMID 28514442, 33961781]; S100A9 (IntAct/BioGRID) [PMID 28514442, 33961781]; SCCPDH (IntAct/BioGRID) [PMID 26186194, 28514442, 33961781]; SCNM1 (IntAct/BioGRID) [PMID 25416956, 32296183]; SDCBP (IntAct/BioGRID) [PMID 25416956, 31515488, 32296183]; SERPINB3 (IntAct/BioGRID) [PMID 28514442, 33961781]; SERPINB4 (IntAct/BioGRID) [PMID 28514442, 33961781]; SERPINB5 (IntAct/BioGRID) [PMID 28514442, 33961781]; SH2D4A (IntAct/BioGRID) [PMID 25416956].
PDE4DIP interacts with SHFL (IntAct/BioGRID) [PMID 25416956]; SMN1 (IntAct/BioGRID) [PMID 21900206]; SMN2 (IntAct/BioGRID) [PMID 21900206]; SNCA (IntAct/BioGRID) [PMID 21900206]; SNX3 (IntAct) [PMID 21569246]; SNX6 (BioGRID) [PMID 33961781]; SWAP70 (BioGRID) [PMID 33961781]; TEAD4 (BioGRID) [PMID 21516116]; TFIP11 (BioGRID) [PMID 25416956]; TGM1 (IntAct/BioGRID) [PMID 28514442, 33961781]; TK1 (IntAct/BioGRID) [PMID 21900206]; TLN1 (IntAct/BioGRID) [PMID 30021884]; TNIK (IntAct/BioGRID) [PMID 17043677, 31413325]; TNNI3 (IntAct) [PMID 21569246]; TRAF4 (BioGRID) [PMID 16969126]; TRIM67 (BioGRID) [PMID 36215168]; TULP3 (IntAct/BioGRID) [PMID 23414517, 33187986]; TYMP (IntAct/BioGRID) [PMID 28514442, 33961781]; UBE2J2 (IntAct) [PMID 19549727]; UBE3C (BioGRID) [PMID 33961781]; USO1 (BioGRID) [PMID 22792062]; UTP14C (IntAct/BioGRID) [PMID 25416956, 31515488]; VAC14 (IntAct/BioGRID) [PMID 25416956, 29892012]; ZBTB24 (IntAct/BioGRID) [PMID 32296183]; ZBTB38 (IntAct/BioGRID) [PMID 25416956].
PDE4DIP interacts with ZBTB4 (IntAct/BioGRID) [PMID 32296183]; ZFYVE21 (IntAct/BioGRID) [PMID 25416956]; ZKSCAN3 (IntAct/BioGRID) [PMID 32296183]; ZNF124 (IntAct/BioGRID) [PMID 32296183]; ZNF408 (IntAct/BioGRID) [PMID 25416956]; ZNF410 (IntAct/BioGRID) [PMID 32296183]; ZNF414 (IntAct/BioGRID) [PMID 32296183]; ZNF417 (IntAct) [PMID 30886144]; ZNF512B (IntAct/BioGRID) [PMID 15231748]; ZNF581 (IntAct/BioGRID) [PMID 25416956, 32296183]; ZNF587 (IntAct/BioGRID) [PMID 32296183]; ZNF696 (IntAct/BioGRID) [PMID 32296183]; ZNF785 (IntAct/BioGRID) [PMID 28514442]; ZRANB1 (BioGRID) [PMID 35944360]; ZSCAN26 (IntAct/BioGRID) [PMID 25416956]; ZZEF1 (BioGRID) [PMID 33961781].